# hereditary spastic paraplegia 6

Organism: Mus musculus
Source: Alliance of Genome Resources disease annotations
Evidence codes: IEA electronic annotation

A hereditary spastic paraplegia that is usually characterized by rapidly progressive and severe spastic paraplegia and has material basis in mutation in the NIPA1 gene on chromosome 15q11.2.

Associated genes (1):
- Nipa1 (non imprinted in Prader-Willi/Angelman syndrome 1 homolog (human)): implicated via orthology, IEA based on NIPA1 (Hsa)

Identifier: DOID:0110811
Synonyms: autosomal dominant familial spastic paraplegia type 3; autosomal dominant spastic paraplegia 6; autosomal dominant spastic paraplegia type 6; familial spastic paraplegia, autosomal dominant 3; FSP3; NIPA1-related condition
Parent terms: is a autosomal dominant disease; is a hereditary spastic paraplegia
